Organism: Homo sapiens
Source: Rat Genome Database disease ontology annotations
Evidence codes: EXP inferred from experiment; IAGP association of genotype and phenotype; ISS sequence or structural similarity

Genes annotated directly (2):
- AP3B1 (adaptor related protein complex 3 subunit beta 1): EXP from CTD; IAGP from ClinVar; IAGP from OMIM; 11 more
- AP3D1 (adaptor related protein complex 3 subunit delta 1): IAGP from ClinVar; IAGP from ClinVar PMID:28492532; ISS from MouseDO

Disease: Hermansky-Pudlak syndrome 2
A Hermansky-Pudlak syndrome that has material basis in homozygous or compound heterozygous mutation in the gene encoding the beta-3A subunit of the AP3 complex (AP3B1) on chromosome 5q14.1.
Identifier: DOID:0060540
Synonyms: Hermansky-Pudlak syndrome with neutropenia; HPS2; Platelet defects and oculocutaneous albinism
Parent terms: is a Hermansky-Pudlak syndrome
